PMC5844144 F1
Homo sapiens, Enrichr library PFOCR Pathways 2023

Study: PMC5844144
Set type: genes read from a pathway figure of a published paper
Resource: https://pfocr.wikipathways.org/

Genes (11):
- G6PDX
- PGD (phosphogluconate dehydrogenase)
- ACACA (acetyl-CoA carboxylase alpha)
- CARS1 (cysteinyl-tRNA synthetase 1)
- ME1 (malic enzyme 1)
- GPX4 (glutathione peroxidase 4)
- ACSL4 (acyl-CoA synthetase long chain family member 4)
- LPCAT3 (lysophosphatidylcholine acyltransferase 3)
- KLHL27 (kelch like family member 27)
- G6PD (glucose-6-phosphate dehydrogenase)
- CBS (cystathionine beta-synthase)
